megalencephalic leukoencephalopathy with subcortical cysts
Xenopus laevis, Alliance of Genome Resources disease annotations

A leukodystorphy characterized by infantile-onset macrocephaly, often with mild neurologic signs at presentation (such as mild motor delay), which worse with time, leading to poor ambulation, falls, ataxia, spasticity, increasing seizures and cognitive decline.

Identifier: DOID:0080315
Synonyms: infantile leukoencephalopathy and megalencephaly; leukoencephalopathy with swelling and a discrepantly mild course; leukoencephalopathy with swelling and cysts; LVM; megalencephalic leukodystrophy megalencephaly-cystic leukodystorphy syndrome; megalencephaly-cystic leukodystrophy
Parent terms: is a leukodystrophy; is a Cysts; is a Hereditary Central Nervous System Demyelinating Diseases
Child terms with annotated genes: megalencephalic leukoencephalopathy with subcortical cysts 1 (1); megalencephalic leukoencephalopathy with subcortical cysts 2B (2); megalencephalic leukoencephalopathy with subcortical cysts 2A (2)
Evidence codes: IEA electronic annotation

Associated genes (4):
- aqp4.L (aquaporin 4 L homeolog): implicated via orthology, IEA based on AQP4 (Hsa)
- gprc5b.L (G protein-coupled receptor, class C, group 5, member B L homeolog): implicated via orthology, IEA based on GPRC5B (Hsa)
- gprc5b.S (G protein-coupled receptor, class C, group 5, member B S homeolog): implicated via orthology, IEA based on GPRC5B (Hsa)
- aqp4.S (aquaporin 4 S homeolog): implicated via orthology, IEA based on AQP4 (Hsa)

Further genes annotated to more specific terms (3):
hepacam.S, mlc1.L, hepacam.L
